Pathway: Phospholipase C Signaling Pathway
Species: Homo sapiens
Database: SMPDB, Enrichment Map gene sets
Identifier: SMP0063783

Genes (7):
- PIK3R6 (phosphoinositide-3-kinase regulatory subunit 6)
- PIK3CG (phosphatidylinositol-4,5-bisphosphate 3-kinase catalytic subunit gamma)
- PLCB1 (phospholipase C beta 1)
- AKT1 (AKT serine/threonine kinase 1)
- PLCG1 (phospholipase C gamma 1)
- PRKCA (protein kinase C alpha)
- VAV1 (vav guanine nucleotide exchange factor 1)
